regulation of ubiquitin-dependent protein catabolic process
Mus musculus, Gene Ontology annotations

Any process that modulates the frequency, rate or extent of ubiquitin-dependent protein catabolic process.

Identifier: GO:2000058
Synonyms: regulation of protein ubiquitination during ubiquitin-dependent protein breakdown; regulation of protein ubiquitination during ubiquitin-dependent protein catabolism; regulation of protein ubiquitination during ubiquitin-dependent protein degradation; regulation of protein ubiquitinylation during ubiquitin-dependent protein catabolic process; regulation of protein ubiquitinylation during ubiquitin-dependent protein catabolism; regulation of protein ubiquitylation during ubiquitin-dependent protein catabolic process
Parent terms: is a regulation of protein catabolic process
Regulates: regulates ubiquitin-dependent protein catabolic process
Child terms with annotated genes: regulation of proteasomal ubiquitin-dependent protein catabolic process (140); negative regulation of ubiquitin-dependent protein catabolic process (75); positive regulation of ubiquitin-dependent protein catabolic process (105)
Aspect: biological process
Evidence codes: IBA biological aspect of ancestor; IEA electronic annotation; IMP mutant phenotype; ISO sequence orthology; ISS sequence or structural similarity

Genes annotated directly (7):
- L3mbtl1 (L3MBTL1 histone methyl-lysine binding protein): involved in, IEA
- L3mbtl3 (L3MBTL3 histone methyl-lysine binding protein): involved in, IMP PMID:30442713; IEA
- Lats1 (large tumor suppressor): involved in, ISS; IEA; ISO
- Nub1 (negative regulator of ubiquitin-like proteins 1): involved in, IBA
- Ptk2b (PTK2 protein tyrosine kinase 2 beta): involved in, IEA; ISO
- Tmem168 (transmembrane protein 168): acts upstream of or within, IMP (has input Scn5a) PMID:32175648
- Ube3a (ubiquitin protein ligase E3A): involved in, ISS; IBA; IEA; ISO

Further genes annotated to more specific terms (178):
Sirt2, Wdr20rt, Plk3, Psen2, Fzr1, Dab2, N4bp1, Smurf1, Trf, Fbxo22, Il33, Cdc20, Bag6, Sirt1, Ubqln4, Usp26, Mdm2, Taf9, Axin2, Ins2, Araf, Gabarap, Socs4, Set, Gclc,
Usp9x, Mapk9, Hfe, Wac, Rad23b, Phf20l1, Bcap31, Agbl4, Plk1, Senp1, Dmwd, Usp7, Fbxo32, Trib3, Zfp418, Mtm1, Dnajb2, Trim67, Csnk2a2, Det1, Egf, Foxf2, Cbfa2t3, Ptk2, Atg7,
Sirt6, Rnf139, Hamp2, Bag5, Sgta, Disc1, Zer1, Clu, Anks1, Aurka, Pbk, Wnt10b, Fbxo38, Tlk2, Csnk2b, Pten, Smarcc1, Ttc36, Commd1, Ogt, Psmd10, Socs5, Pml, Lrrk2, Stub1,
Paqr3, Psen1, Hipk2, Rpl5, Caml, Igf2bp2, Ube2k, Pabir1, Pabpn1l, Desi1, Hspa1a, Clec16a, Rack1, Bbs7, Ins1, Map1a, Hspbp1, Gsk3b, Cdk1, Ufl1, Ube2v2, Zfand2a, Uchl5, Nop53, Rybp,
Eif3h, Cdkn2a, Trim39, Stk33, Fbxw8, Ccar2, Rpl11, Gba1, Herpud1, Csnk1d, Gipc1, Kat2a, Cbx4, Mapk8, Chfr, Usp14, Gsk3a, Csnk1a1, Pias1, Hsp90ab1, Nkd2, Rnf180, Hamp, Tgfb1i1, Shh,
Traf7, Kat2b, Klhl40, Rad23a, Wnt1, Rps7, Dda1, Ccdc22, Prickle1, Trib2, Fhit, Hspa1b, Zyg11b, Sufu, Pdcl3, Agtpbp1, Trib1, Csnk1e, Mapk3, Akt1, Usp38, Sumo2, Atxn3, Rchy1, Bcap29,
Qrich2, Pabir2, Prmt6, Cop1, Mtor, Xpo1, Ddrgk1, Laptm5, Vcp, Glmn, Park7, Gna12, Rpl23, Sumo3, Usp5, Plk2, Sh3rf2, Ubxn1, Prkn, Cdc20b, Axin1, Ccdc6, Dvl1, Fbxw7, Styx,
Svip, Rbx1, Sumo1
